# prostaglandin-I synthase activity

Organism: Canis lupus familiaris
Source: Gene Ontology annotations
Aspect: molecular function
Evidence codes: IEA electronic annotation

Catalysis of the reaction: prostaglandin H(2) = prostaglandin I(2).

Genes annotated directly (1):
- PTGIS (prostaglandin I2 synthase): enables, IEA

Identifier: GO:0008116
Parent terms: is a intramolecular oxidoreductase activity
